Organism: Xenopus tropicalis
Source: Gene Ontology annotations
Aspect: molecular function
Evidence codes: IEA electronic annotation

Genes annotated directly: enables, IEA (6):
ctbs LOC100494478 chia chid1 chit1 XB5763442

GO term: chitin binding
Binding to chitin, a linear polysaccharide consisting of beta-(1->4)-linked N-acetyl-D-glucosamine residues.
Identifier: GO:0008061
Parent terms: is a carbohydrate derivative binding
